Organism: Caenorhabditis elegans
Source: WormEnrichr library GO Biological Process AutoRIF Predicted zscore
Set type: genes predicted for the term from their co-expression with genes already linked to it

Genes (200):
abts-3, ace-2, acn-1, acy-3, aex-3, alp-1, apa-2, asd-2, atgp-1, B0198.3, bam-2, bar-1, blmp-1, C01B10.11, C05D10.4, C11E4.6, C14H10.3, C26D10.6, C34C12.6, C34F6.10, camt-1, cdh-1, ceh-18, clc-8, cor-1,
cpna-1, cpna-5, dapk-1, deb-1, dep-1, dlk-1, dnbp-1, dre-1, dyc-1, dys-1, eef-1A.2, eff-1, egl-13, egl-15, egl-19, egl-30, egl-44, egl-8, eps-8, exc-5, exc-7, F07A11.4, F10G8.8, F13D11.4, F13D2.1,
F14B8.5, F21C10.7, F23H12.5, F28E10.1, F32B5.7, F43B10.1, F44E2.4, F45D3.2, fdgt-1, fln-2, fozi-1, frm-3, frm-5.1, fut-8, gei-1, gfrl-1, gldi-9, gly-6, gon-1, grh-1, gsa-1, H10E21.5, H11E01.3, hda-4, hif-1,
hlb-1, hlh-30, hum-4, hum-6, ifp-1, inx-1, inx-13, inx-5, itx-1, jac-1, jph-1, K05F1.6, K09A9.6, K09F5.6, kcc-2, kin-1, kin-2, kin-29, klp-3, klp-4, lec-3, let-805, lev-10, lgc-39, lim-9,
lin-14, lin-17, lin-2, lin-42, lipl-6, lron-3, maph-1.1, meic-1, mig-39, mlk-1, mpz-1, mrp-1, mxt-1, myrf-1, ncs-2, ncx-2, nep-2, nep-21, nhl-1, nhr-41, nhr-45, nlg-1, nrx-1, oac-46, pan-1,
par-1, pat-12, pat-2, pde-4, pde-6, peb-1, pitp-1, plc-1, plx-2, prmn-1, pry-1, ptc-3, ptp-1, ptp-3, R03H10.2, rhgf-1, rig-3, rig-6, rpy-1, rrc-1, shn-1, slo-1, slo-2, sma-9, soc-2,
sorb-1, spv-1, sup-37, syg-1, T13H5.1, T23F2.2, T28D6.4, tag-278, tax-6, tmc-1, tmc-2, tmem-24, tns-1, tpa-1, tsp-14, tub-2, uig-1, unc-10, unc-103, unc-104, unc-13, unc-14, unc-18, unc-2, unc-36,
unc-43, unc-44, unc-49, unc-52, unc-53, unc-64, unc-68, unc-73, unc-79, unc-82, unc-83, unc-9, vab-19, W03G11.4, W05B5.1, W05F2.4, wdr-62, Y43F4A.1, Y64G10A.7, Y65B4BL.1, zag-1, ZC190.4, zfh-2, zoo-1, zyx-1

Set: positive regulation of cell migration (GO:0030335)
